Organism: Homo sapiens
Source: Enrichr library ChEA 2022 (part 1 of 2)
Set type: target genes near binding peaks of a transcription factor in ChIP experiments
Resource: https://maayanlab.cloud/chea3/

Genes (3177):
A1CF, A2ML1, A4GNT, AASS, AATF, ABCA12, ABCA13, ABCA5, ABCB4, ABCB5, ABCB9, ABCC1, ABCC12, ABCC6, ABHD13, ABHD5, ABI3BP, ABL1, ABLIM1, ABLIM2, ABTB2, ACACB, ACAD10, ACAP2, ACER2,
ACHE, ACMSD, ACO2, ACOT11, ACOT12, ACOT13, ACOX2, ACOX3, ACOXL, ACSBG2, ACSF2, ACSL1, ACSL3, ACSL4, ACSM4, ACTA1, ACTL6A, ACTR3B, ACTR8, ACVR1, ACVR1B, ACVR1C, ACYP2, ADAD1, ADAM18,
ADAM2, ADAM22, ADAM28, ADAM29, ADAM30, ADAMDEC1, ADAMTS12, ADAMTS14, ADAMTS16, ADAMTS18, ADAMTS19, ADAMTS2, ADAMTS3, ADAMTS6, ADAR, ADARB2, ADCY2, ADCY5, ADD3, ADH6, ADIPOQ, ADIPOR2, ADM, ADORA3, ADRA2A,
AFAP1, AFF1, AFF2, AFF3, AFM, AFP, AFTPH, AGAP1, AGAP3, AGAP6, AGBL1, AGBL4, AGL, AGRP, AGTPBP1, AGXT2, AHCTF1, AHCY, AHR, AHRR, AIDA, AIF1L, AIG1, AK3, AK5,
AKAP12, AKAP7, AKAP9, AKNA, AKR1D1, AKT3, ALB, ALDH1A1, ALDH1L2, ALDH2, ALDH4A1, ALG5, ALG8, ALK, ALKBH6, ALMS1, ALOX12, ALPL, ALX1, ALX4, AMBRA1, AMIGO2, AMMECR1L, AMPH, AMZ1,
ANAPC13, ANG, ANGEL2, ANGPT1, ANK3, ANKAR, ANKH, ANKHD1, ANKIB1, ANKLE2, ANKRA2, ANKRD1, ANKRD11, ANKRD17, ANKRD33, ANKRD34B, ANKRD34C, ANKRD36B, ANKRD40, ANKRD44, ANKRD45, ANKRD46, ANKRD55, ANKRD6, ANKS1B,
ANKS6, ANLN, ANO10, ANO3, ANO5, ANTXR1, ANXA2, ANXA4, ANXA5, AOAH, AOX1, AP1B1, AP1M1, AP1S3, AP2A2, AP2B1, AP2S1, AP3B1, APC, APLF, APOB, APOC1, APPL2, AQP6, AQR,
AR, ARAP2, ARB2A, ARF3, ARFGAP1, ARFGEF2, ARHGAP15, ARHGAP17, ARHGAP19, ARHGAP21, ARHGAP22, ARHGAP25, ARHGAP26, ARHGAP27, ARHGAP28, ARHGAP6, ARHGAP8, ARHGEF11, ARHGEF18, ARHGEF19, ARHGEF3, ARHGEF4, ARHGEF7, ARID1A, ARID1B,
ARID2, ARID4A, ARID4B, ARID5B, ARIH2, ARL15, ARL4A, ARL8B, ARMC1, ARMC2, ARMC9, ARNT, ARNT2, ARPC1A, ARSB, ARSG, ARSJ, ARSK, ART3, ASAH2, ASAH2B, ASAP3, ASB1, ASB4, ASCC3,
ASPH, ASRGL1, ASTN2, ASXL1, ASXL2, ASZ1, ATAD1, ATAD2, ATAD2B, ATCAY, ATF7IP, ATG5, ATL1, ATL2, ATMIN, ATP10A, ATP11B, ATP13A4, ATP1B1, ATP2B2, ATP2B4, ATP4A, ATP6V0A1, ATP6V0B, ATP6V0D1,
ATP6V1H, ATP8A1, ATP8A2, ATP8B4, ATP9B, ATRNL1, ATXN2, ATXN3, ATXN7L3, AUH, AURKB, AUTS2, AVEN, AZGP1, B3GALT1, B3GNT7, B4GALT5, B4GALT6, BACH2, BAG4, BAGE, BAHCC1, BAIAP2, BARHL2, BASP1,
BATF, BATF2, BAZ1B, BAZ2B, BBC3, BBOX1, BBS2, BBS7, BBS9, BBX, BCAR1, BCAS3, BCAT1, BCL11A, BCL2, BCL2L15, BCL7A, BCL7C, BDKRB2, BEND4, BEND6, BEST1, BEST3, BET1, BEX4,
BFSP2, BICC1, BICD1, BIVM, BLNK, BMP7, BMP8B, BMPER, BMPR1A, BMPR1B, BMPR2, BOC, BPTF, BRD1, BRD10, BRIP1, BST2, BTC, BTF3L4, BTNL9, BTRC, BUB1, C1D, C1QB, C1QTNF7,
C2, C6, C7, C8B, CA10, CA8, CAB39, CABLES1, CABP1, CACHD1, CACNA1A, CACNA1B, CACNA1C, CACNA1D, CACNA1I, CACNA2D1, CACNA2D2, CACNA2D3, CACNB2, CACNB4, CACNG4, CADM2, CADPS, CADPS2, CALM1,
CALM2, CALN1, CALU, CAMK1D, CAMK2D, CAMKK1, CAMTA1, CAND1, CAPN11, CAPRIN2, CAPSL, CAPZB, CARD11, CASD1, CASK, CASP2, CASP8, CASR, CAT, CAV3, CBFA2T2, CBFA2T3, CBLC, CBLN1, CBX4,
CBX6, CCBE1, CCDC110, CCDC112, CCDC125, CCDC126, CCDC146, CCDC148, CCDC149, CCDC39, CCDC40, CCDC59, CCDC6, CCDC60, CCDC63, CCDC68, CCDC69, CCDC80, CCDC88A, CCDC88B, CCDC88C, CCDC91, CCL20, CCL26, CCL5,
CCL8, CCNA1, CCNB2, CCND1, CCNK, CCNL2, CCNT2, CCR3, CCR4, CCR7, CCRL2, CD163, CD163L1, CD164, CD200R1, CD274, CD276, CD33, CD36, CD58, CD69, CD82, CD86, CD9, CD96,
CDAN1, CDC14A, CDC20B, CDC23, CDC25A, CDC25C, CDC27, CDC42BPA, CDC42EP4, CDC5L, CDC73, CDCA4, CDH1, CDH10, CDH12, CDH13, CDH18, CDH2, CDH22, CDH26, CDH4, CDH5, CDH7, CDH8, CDH9,
CDK5RAP2, CDK6, CDK9, CDKAL1, CEACAM16, CEACAM8, CECR2, CENPF, CENPO, CEP170, CEP57, CEP72, CEP78, CEP97, CEPT1, CERCAM, CERKL, CES1, CFDP1, CFTR, CGA, CGNL1, CHAF1A, CHCHD3, CHCHD5,
CHCHD6, CHD6, CHD7, CHD9, CHFR, CHIT1, CHL1, CHRM5, CHRNA5, CHST11, CHST2, CHSY3, CIITA, CKAP5, CLCN6, CLDN11, CLEC4E, CLIC5, CLIP2, CLK4, CLOCK, CLPTM1, CLSTN1, CLSTN2, CLTA,
CLTB, CMBL, CMC1, CMIP, CMTM6, CMTM8, CNBD1, CNBP, CNDP1, CNDP2, CNGB1, CNGB3, CNOT10, CNR2, CNRIP1, CNTLN, CNTN3, CNTN4, CNTN5, CNTN6, CNTNAP2, CNTNAP5, COBL, COBLL1, COG3,
COG4, COL13A1, COL14A1, COL1A2, COL24A1, COL27A1, COL28A1, COL4A1, COL4A2, COL4A4, COL6A3, COL8A1, COLEC11, COLEC12, COMMD1, COMMD10, COMMD7, COPA, COPB1, COPB2, COPG2, COPS7B, COPS8, COPZ1, COQ10B,
CORIN, CORO2A, CORO2B, COTL1, COX5A, COX7A2L, COX7B2, COXFA4, CPA6, CPAMD8, CPE, CPEB1, CPEB4, CPLX1, CPM, CPNE2, CPNE4, CPNE8, CPPED1, CPSF1, CPSF2, CPT1A, CPT2, CPVL, CPXM2,
CPZ, CR1, CR2, CREB5, CRH, CRIM1, CRISP1, CRISPLD2, CROCC, CRTAP, CRYBB1, CRYBG3, CRYGB, CRYZ, CRYZL1, CSF1R, CSGALNACT1, CSMD1, CSMD2, CSMD3, CSN2, CSNK1A1, CSNK1G1, CSPP1, CSRP1,
CSRP3, CTBP2, CTDSP1, CTDSPL2, CTH, CTNNA2, CTNNA3, CTNNBL1, CTNND2, CTR9, CTSG, CTTN, CTTNBP2, CUEDC1, CUL2, CUL4A, CUX1, CUX2, CWC22, CWH43, CXCL12, CXCR4, CXXC1, CYB5A, CYB5B,
CYLD, CYP20A1, CYP27C1, CYP2A6, CYP2C19, CYP2C9, CYP2J2, CYP2R1, CYP4F11, CYSLTR1, DAAM1, DAB1, DAB2IP, DACH1, DACT1, DAP, DAPK1, DCAF13, DCAF4, DCAF4L1, DCAF5, DCAKD, DCC, DCD, DCDC2,
DCHS2, DCLK1, DCTD, DCTN6, DCUN1D2, DCUN1D3, DDAH1, DDI2, DDO, DDR2, DDX11, DDX31, DDX47, DDX60L, DEAF1, DEFB108B, DEFB114, DEFB115, DEFB123, DEGS2, DENND1B, DENND5B, DERA, DES, DET1,
DGCR6, DGKB, DGKE, DGKG, DGKH, DHCR7, DHFR, DHX30, DHX32, DHX57, DICER1, DIO3, DIP2A, DIRAS2, DIS3L, DIS3L2, DISC1, DISP1, DKK1, DLC1, DLG1, DLG2, DLGAP1, DLGAP2, DLGAP5,
DLX4, DMBX1, DMD, DMPK, DMRT1, DMRTA2, DMXL1, DNAH11, DNAH12, DNAH14, DNAH3, DNAH7, DNAH9, DNAJB4, DNAJB6, DNAJC1, DNAJC19, DNAJC25, DNAJC28, DNHD1, DNMT1, DOCK1, DOCK10, DOCK3, DOCK5,
DOCK7, DOCK8, DOCK9, DOK5, DPH5, DPP10, DPP6, DPP8, DPPA4, DPYD, DPYS, DRAM2, DRC11, DRD5, DRGX, DSC1, DSC2, DSC3, DSE, DST, DTL, DTNA, DTNB, DUSP1, DUSP10,
DUSP16, DUSP18, DUSP26, DUSP5, DUSP8, DUXA, DYM, DYNC1I1, DYNC2H1, DYRK2, E2F1, E2F3, E2F6, E2F7, EBF1, EBF3, ECM2, ECT2, EDNRB, EEIG1, EFCAB6, EFCAB7, EFCAB8, EFEMP1, EFHD1,
EFNA5, EGFL6, EGFR, EGLN1, EGR3, EHBP1, EHF, EHMT1, EIF2A, EIF2AK1, EIF2AK4, EIF2B4, EIF3H, EIF3L, EIF3M, EIF4B, EIF4E2, EIF4G3, EIF5A2, EIF5B, ELAC2, ELANE, ELAVL2, ELF1, ELFN2,
ELMO1, ELOVL7, ELP4, EML5, EMX1, EMX2, ENDOD1, ENOX1, ENPP6, ENTHD1, EP400, EPB41, EPB41L2, EPB41L3, EPB41L4A, EPB41L5, EPHA10, EPHA2, EPHA3, EPHA4, EPHA5, EPHA6, EPHA7, EPHB1, EPHB3,
EPHX3, EPM2A, EPM2AIP1, EPN2, EPS15, EPS15L1, EPSTI1, ERAP1, ERAP2, ERBB4, ERC1, ERC2, ERCC1, ERCC4, ERCC5, ERCC6, EREG, ERG, ERMN, ERRFI1, ESR1, ESR2, ESRP1, ESRRG, ESYT1,
ESYT3, ETFDH, ETS2, ETV1, ETV5, ETV6, EVC2, EVI5, EXD2, EXD3, EXOC1, EXOC4, EXOC5, EXOC6, EXOC6B, EXOSC10, EXT2, EXTL3, EYA1, EYA2, EYA3, EYA4, EZH2, EZR, F13B,
F2R, FA2H, FABP4, FABP5, FABP6, FAF1, FAM107A, FAM107B, FAM110B, FAM114A2, FAM117B, FAM131B, FAM131C, FAM135B, FAM13A, FAM13C, FAM149A, FAM156B, FAM169A, FAM174B, FAM178B, FAM184B, FAM186A, FAM20A, FAM53B,
FAM78B, FAM81B, FAM89A, FANCC, FANCG, FANK1, FAR1, FAR2, FARP1, FARSB, FASTKD1, FASTKD2, FAT3, FAU, FBN1, FBN2, FBRS, FBRSL1, FBXL13, FBXL14, FBXL17, FBXL7, FBXO10, FBXO16, FBXO25,
FBXO28, FBXO34, FBXO38, FBXO4, FBXW10, FBXW7, FBXW8, FBXW9, FCER2, FCF1, FCHO2, FCHSD2, FEM1A, FEM1C, FER, FER1L6, FERD3L, FFAR2, FGD4, FGD5, FGF1, FGF12, FGF14, FGF18, FGFBP1,
FGFR4, FGGY, FH, FHAD1, FHIT, FHL2, FHL5, FHOD3, FIBIN, FIGN, FKBP6, FLG2, FLII, FLNB, FLOT2, FLRT2, FLVCR2, FMNL2, FMOD, FN1, FN3K, FNIP1, FOXB2, FOXG1, FOXK2,
FOXL1, FOXN2, FOXN3, FOXN4, FOXP1, FREM1, FRG1, FRG2, FRG2C, FRK, FRMD1, FRMD3, FRMD4A, FRMD5, FRMPD1, FRMPD4, FRS2, FRS3, FSD1L, FSIP1, FST, FSTL1, FSTL4, FSTL5, FUBP3,
FURIN, FUT8, FUT9, FXN, FXYD4, FZD3, GABBR2, GABRA2, GABRA4, GABRA6, GABRB1, GABRB2, GABRG3, GABRR2, GAD1, GADD45A, GALM, GALNT10, GALNT13, GALNT3, GALNT9, GALNTL5, GALNTL6, GALP, GAN,
GANC, GAPVD1, GAS2L2, GAS2L3, GATA3, GATA4, GATA5, GATAD2A, GBA3, GBE1, GBF1, GC, GCC1, GCH1, GCLC, GCNT4, GDA, GDAP1, GDF2, GDF6, GDPD1, GEMIN8, GFI1B, GFRA1, GFRA2,
GFRAL, GGCT, GH2, GHR, GHRHR, GIMAP4, GIMAP7, GJA1, GJC1, GJD2, GK5, GLCE, GLDC, GLG1, GLI3, GLIS1, GLIS3, GLRA3, GLRB, GLS, GLT8D1, GLYATL1, GLYATL2, GMEB2, GMPS,
GNA13, GNAI1, GNAL, GNAS, GNB2, GNB5, GNE, GNG12, GNS, GOLGA4, GOLGA5, GOLGB1, GOLT1B, GOPC, GOT2, GP6, GPATCH2, GPATCH8, GPBP1, GPBP1L1, GPC5, GPC6, GPD1L, GPD2, GPHB5,
GPHN, GPI, GPM6A, GPR139, GPR141, GPR149, GPR155, GPR158, GPR180, GPR37, GPR75, GPR78, GPRC5B, GPSM2, GPT2, GRAMD1A, GRB7, GRIA1, GRIA2, GRIA3, GRID1, GRIK1, GRIK3, GRIN2A, GRIP1,
GRK5, GRK7, GRM1, GRM3, GRM4, GRM6, GRM7, GRM8, GRPEL1, GRXCR2, GSG1L, GSPT1, GSTA1, GTF2E1, GTF3C3, GTSF1L, GUCA2B, GYG1, GYPC, HAP1, HAUS2, HAVCR2, HBEGF, HCFC2, HCLS1,
HCN1, HCN4, HCRTR2, HDAC4, HDAC9, HDGFL1, HEATR4, HEATR5A, HEATR5B, HECW2, HEG1, HELQ, HELT, HEMGN, HEMK1, HERC1, HERC2, HERC4, HERPUD2, HFM1, HGSNAT, HHAT, HHIP, HHIPL2, HIBADH,
HIBCH, HIF1A, HIF3A, HIGD1A, HINT1, HIPK2, HIRA, HK1, HLA-DMB, HLA-DRA, HLA-F, HLTF, HMG20B, HMGCL, HMGCLL1, HMHB1, HMMR, HMOX2, HNF4A, HNMT, HNRNPU, HNRNPUL1, HOMER1, HOMER3, HOOK3,
HORMAD2, HOXC10, HOXC13, HPCAL1, HPR, HPSE2, HRH4, HS3ST1, HS3ST3A1, HS3ST4, HS6ST3, HSBP1, HSD17B11, HSD17B12, HSDL2, HSP90B1, HSPA4, HSPA4L, HSPB3, HTN3, HTR1D, HTR1E, HTR1F, HTR2A, HTRA3,
HTT, HYAL4, HYDIN, ICA1L, ICOS, IFFO2, IFT56, IFT81, IGF1, IGF1R, IGF2, IGF2BP3, IGF2R, IGFBP5, IGFN1, IGHMBP2, IGSF1, IGSF11, IGSF21, IGSF5, IKBKE, IKZF1, IKZF2, IL12B, IL15RA,
IL16, IL17A, IL17RC, IL17RD, IL1R1, IL1RAP, IL1RAPL1, IL1RAPL2, IL20RB, IL24, IL27, IL31RA, IL36R, IL4R, IL6ST, IL7R, ILDR1, ILF3, IMMP1L, IMMP2L, IMPDH1, IMPG2, INF2, ING2, ING3,
INHBC, INO80, INO80C, INO80D, INO80E, INPP4A, INPP4B, INPP5A, INPP5D, INPP5F, INSC, INTS1, INTS6, INTS7, INTS9, INVS, IPMK, IPO11, IPO13, IQCB1, IQCF1, IQCK, IQGAP2, IQSEC1, IRAK1BP1,
IRF1, IRF2, IRF2BP2, IRF8, IRS1, IRS2, IRX1, IRX4, IRX5, ISG20, ITCH, ITGA1, ITGA11, ITGA6, ITGA9, ITGAE, ITGB3, ITGB4, ITGB6, ITK, ITPR1, ITPR2, ITPRIPL1, ITSN2, IVL,
JAG2, JAKMIP1, JAKMIP2, JAZF1, JDP2, JPH1, JRK, KALRN, KANK1, KCMF1, KCNA1, KCNA10, KCNA6, KCNAB1, KCNE1, KCNH1, KCNH2, KCNH7, KCNIP1, KCNIP4, KCNJ2, KCNJ3, KCNJ6, KCNK1, KCNK12,
KCNK13, KCNK18, KCNMA1, KCNMB2, KCNQ1, KCNQ3, KCNQ4, KCNT2, KCNU1, KCTD1, KCTD16, KCTD19, KDELR1, KDM2B, KDM4B, KDM4C, KDM5A, KHDRBS1, KHDRBS3, KIAA0232, KIAA0319L, KIAA1217, KIAA1755, KIAA1958, KIF15,
KIF19, KIF1B, KIF20B, KIF21A, KIF21B, KIF26B, KIF3A, KIF3C, KIR2DS4, KIRREL3, KITLG, KLF12, KLF13, KLF14, KLF17, KLF2, KLF5, KLF7, KLHL1, KLHL2, KLHL21, KLHL23, KLHL3, KLHL31, KLHL32,
KLHL5, KLHL7, KLK7, KLRF1, KNG1, KPNA2, KPNA4, KRABD3, KRAS, KRT38, KRTAP9-9, KSR1, KSR2, L3MBTL3, L3MBTL4, LAIR2, LAMA1, LAMA2, LAMA3, LAMA4, LAMC3, LAMP1, LANCL3, LAPTM4B, LARP1B,
LARP4B, LAT, LATS1, LBH, LCMT1, LCN1, LCN2, LCOR, LCORL, LCP1, LCT, LCTL, LDB2, LEO1, LEPR, LGALS13, LGALS4, LGMN, LHFPL3, LHPP, LHX1, LHX6, LIG4, LIMCH1, LIMS1,
LIN9, LIPC, LIPT1, LLGL2, LMO1, LMO2, LMO7, LMTK2, LMX1B, LNX1, LOXHD1, LPA, LPCAT3, LPO, LPP, LRBA, LRCH1, LRFN1, LRFN2, LRIG1, LRP12, LRP1B, LRP2, LRP4, LRP6,
LRP8, LRPPRC, LRRC1, LRRC10, LRRC17, LRRC37A, LRRC4C, LRRC55, LRRC69, LRRC7, LRRK1, LRRN1, LRRTM3, LRRTM4, LRTM2, LSAMP, LSM5, LSM8, LTBP1, LTV1, LY6H, LY86, LYPD3, LYPD4, LYPD6,
LYPD6B, LYPLAL1, LYRM1, LYSMD3, LYST, LYZ, LYZL4, MACC1, MACF1, MAEA, MAG, MAGEB18, MAGI1, MAGI2, MAGI3, MAL2, MAMDC2, MAML2, MAN1A1, MAN2B1, MAN2B2, MANBA, MANBAL, MAP1A, MAP1LC3B2,
MAP2, MAP2K5, MAP3K1, MAP3K10, MAP3K13, MAP3K14, MAP3K5, MAP3K9, MAP4, MAP9, MAPK4, MAPK6, MAPK8, MAPKAP1, MAPRE2, MARCO, MARK3, MAS1, MAST1, MAST4, MAT1A, MATN3, MBNL1, MBNL2, MBOAT1,
MBTD1, MBTPS2, MCC, MCCC1, MCCC2, MCF2L2, MCM5, MCOLN2, MCOLN3, MCPH1, MCTP1, MCTP2, MDFIC, MDGA2, MDH1, MDN1, MED12L, MED13, MED30, MED8, MED9, MEF2B, MEGF9, MEIS1, MEIS2,
MEMO1, MERTK, MET, METTL6, MGA, MGAT5B, MGMT, MGP, MIA, MIB1, MICAL1, MICAL2, MICAL3, MICALL2, MITF, MIXL1, MKLN1, MKRN3, MLH1, MLLT1, MMD, MMP15, MMP16, MMP19, MMP28,
MMRN2, MNAT1, MND1, MOAP1, MOCS1, MOCS2, MOGAT1, MORC3, MOXD1, MPP2, MPP7, MRAP, MREG, MRGPRX1, MRGPRX2, MRM1, MRPL3, MRPL36, MRPL45, MRPS16, MRPS17, MRPS27, MRPS28, MRPS30, MRPS33

Gene list: TCF4 23295773 ChIP-Seq U87 Human
Study: PMID:23295773
